Organism: Caenorhabditis elegans
Source: GTRD 18.06
Method: at least one ChIP-seq meta-cluster of the factor in the promoter, -1000 to +100 bp from the transcription start site

Bound genes (8):
- F44E5.4 (Heat shock protein 70)
- F44E5.5 (Heat shock protein 70)
- K11H12.12 (ncRNA)
- K11H12.13 (ncRNA)
- K11H12.8 (Growth hormone-inducible transmembrane protein;Ilv operon leader peptide;uncharacterized protein)
- rpl-15 (Large ribosomal subunit protein eL15)
- ZK994.7 (ncRNA)
- ZK994.t2 (tRNA-Lys)

Factor: sdz-12 (Zinc finger protein sdz-12)
